Set: MP_INCREASED_PRIMORDIAL_OVARIAN_FOLLICLE_NUMBER
Species: Mus musculus
Database: MSigDB 2026.2.Mm, Mammalian Phenotype Ontology
Description: greater than normal numbers of the ovarian follicle that is indiscernible to the naked eye and develops into to primary, secondary, and finally mature vesicular follicles
Exact source: MP:0011120

Members (8):
- Ahr (aryl-hydrocarbon receptor)
- Atr (ataxia telangiectasia and Rad3 related)
- Casp2 (caspase 2)
- Eef2k (eukaryotic elongation factor-2 kinase)
- Patl2 (protein associated with topoisomerase II homolog 2 (yeast))
- Prop1 (paired like homeodomain factor 1)
- Smad3 (SMAD family member 3)
- Tbpl2 (TATA box binding protein like 2)
